# heterotrimeric G-protein complex

Organism: Xenopus laevis
Source: Gene Ontology annotations
Aspect: cellular component
Evidence codes: IEA electronic annotation

Any of a family of heterotrimeric GTP-binding and hydrolyzing proteins; they belong to a superfamily of GTPases that includes monomeric proteins such as EF-Tu and RAS. Heterotrimeric G-proteins consist of three subunits; the alpha subunit contains the guanine nucleotide binding site and possesses GTPase activity; the beta and gamma subunits are tightly associated and function as a beta-gamma heterodimer; extrinsic plasma membrane proteins (cytoplasmic face) that function as a complex to transduce signals from G protein-coupled receptors to an effector protein.

Genes annotated directly: part of, IEA (24):
- gna11.L (guanine nucleotide binding protein (G protein), alpha 11 (Gq class) L homeolog)
- gna11.S (guanine nucleotide binding protein (G protein), alpha 11 (Gq class) S homeolog)
- gna14.S (guanine nucleotide binding protein (G protein), alpha 14 S homeolog)
- gnaq.L (guanine nucleotide binding protein (G protein), q polypeptide L homeolog)
- gnas.L (GNAS complex locus L homeolog)
- gnas.S (GNAS complex locus S homeolog)
- gng10.L (guanine nucleotide binding protein (G protein), gamma 10 L homeolog)
- gng10.S (guanine nucleotide binding protein (G protein), gamma 10 S homeolog)
- gng12.L (guanine nucleotide binding protein (G protein), gamma 12 L homeolog)
- gng12.S (guanine nucleotide binding protein (G protein), gamma 12 S homeolog)
- gng13.L (guanine nucleotide binding protein (G protein), gamma 13 L homeolog)
- gng13.S (guanine nucleotide binding protein (G protein), gamma 13 S homeolog)
- gng2.L (guanine nucleotide binding protein (G protein), gamma 2 L homeolog)
- gng3.S (guanine nucleotide binding protein (G protein), gamma 3 S homeolog)
- gng4.S (guanine nucleotide binding protein (G protein), gamma 4 S homeolog)
- gng5.L (guanine nucleotide binding protein (G protein), gamma 5 L homeolog)
- gng5.S (guanine nucleotide binding protein (G protein), gamma 5 S homeolog)
- gng7.L (guanine nucleotide binding protein (G protein), gamma 7 L homeolog)
- gng7.S (guanine nucleotide binding protein (G protein), gamma 7 S homeolog)
- gng8.L (guanine nucleotide binding protein (G protein), gamma 8 L homeolog)
- gngt1.L (guanine nucleotide binding protein (G protein), gamma transducing activity polypeptide 1 L homeolog)
- gngt1.S (guanine nucleotide binding protein (G protein), gamma transducing activity polypeptide 1 S homeolog)
- gngt2l.L (guanine nucleotide binding protein (G protein), gamma transducing activity polypeptide 2 like L homeolog)
- gngt2l.S (guanine nucleotide binding protein (G protein), gamma transducing activity polypeptide 2 like S homeolog)

Identifier: GO:0005834
Parent terms: is a plasma membrane protein complex; is a GTPase complex; part of extrinsic component of cytoplasmic side of plasma membrane
